positive regulation of transcription by RNA polymerase III
Rattus norvegicus, Gene Ontology annotations

Any process that activates or increases the frequency, rate or extent of transcription mediated by RNA polymerase III.

Identifier: GO:0045945
Synonyms: positive regulation of transcription from Pol III promoter; positive regulation of transcription from RNA polymerase III promoter; up regulation of transcription from RNA polymerase III promoter; up-regulation of transcription from RNA polymerase III promoter; upregulation of transcription from RNA polymerase III promoter
Parent terms: is a regulation of transcription by RNA polymerase III; is a positive regulation of DNA-templated transcription
Regulates: positively regulates transcription by RNA polymerase III
Aspect: biological process
Evidence codes: IBA biological aspect of ancestor; IEA electronic annotation; IEP expression pattern; IMP mutant phenotype; ISO sequence orthology; ISS sequence or structural similarity

Genes annotated directly (4):
- Brf1 (BRF1 general transcription factor IIIB subunit): involved in, IMP PMID:18456653
- Chd8 (chromodomain helicase DNA binding protein 8): involved in, ISS; ISO
- Ice2 (interactor of little elongation complex ELL subunit 2): involved in, IBA; IEA; ISO
- Inhba (inhibin subunit beta A): involved in, IEP PMID:23567549

Genes annotated directly: involved in, ISO (8):
- Myo1c (myosin 1C)
- Tbp (TATA box binding protein)
- Mtor (mechanistic target of rapamycin kinase)
- Bdp1 (BDP1 general transcription factor IIIB subunit)
- Ar (androgen receptor)
- Mybbp1a (MYB binding protein 1a)
- Dek (DEK proto-oncogene)
- Foxa2 (forkhead box A2)

Genes annotated directly: involved in, IEA; ISO (10):
Ercc6 Brf2 Smarca5 Sf3b1 Ice1 Zc3h8 Ell Baz1b Ddx21 Rptor
